# PMC8393456-12943 2021 1403 MOESM3 ESM.xlsx-Up-regulated proteins-Unnamed 1

Organism: Homo sapiens
Source: Enrichr library Rummagene signatures
Set type: gene sets mined from supplementary tables of open-access papers
Resource: https://rummagene.com/

Labelled up (72):
- SMS (spermine synthase)
- NUCKS1 (nuclear casein kinase and cyclin dependent kinase substrate 1)
- PPM1G (protein phosphatase, Mg2+/Mn2+ dependent 1G)
- NDRG1 (N-myc downstream regulated 1)
- BRIX1 (biogenesis of ribosomes BRX1)
- PAK1 (p21 (RAC1) activated kinase 1)
- HNRNPLL (heterogeneous nuclear ribonucleoprotein L like)
- GSTM1 (glutathione S-transferase mu 1)
- GSTM4 (glutathione S-transferase mu 4)
- DDX18 (DEAD-box helicase 18)
- TOP2A (DNA topoisomerase II alpha)
- CACYBP (calcyclin binding protein)
- FUS (FUS DNA/RNA binding protein)
- VBP1 (VHL binding protein 1)
- PSAT1 (phosphoserine aminotransferase 1)
- SORD (sorbitol dehydrogenase)
- NPM1 (nucleophosmin 1)
- ADH5 (alcohol dehydrogenase 5 (class III), chi polypeptide)
- SNRPA1 (small nuclear ribonucleoprotein polypeptide A')
- PAK2 (p21 (RAC1) activated kinase 2)
- CSE1L (chromosome segregation 1 like)
- HAT1 (histone acetyltransferase 1)
- LDHB (lactate dehydrogenase B)
- PHGDH (phosphoglycerate dehydrogenase)
- GSTM5 (glutathione S-transferase mu 5)
- YBX3 (Y-box binding protein 3)
- RCN2 (reticulocalbin 2)
- SLC25A22 (solute carrier family 25 member 22)
- CTTN (cortactin)
- RBM14 (RNA binding motif protein 14)
- HPRT1 (hypoxanthine phosphoribosyltransferase 1)
- METAP1 (methionyl aminopeptidase 1)
- DNAJB1 (DnaJ heat shock protein family (Hsp40) member B1)
- BTF3 (basic transcription factor 3)
- MSH2 (mutS homolog 2)
- GPI (glucose-6-phosphate isomerase)
- EIF1AX (eukaryotic translation initiation factor 1A X-linked)
- RBM14-RBM4 (RBM14-RBM4 readthrough)
- LAMA3 (laminin subunit alpha 3)
- TRIM29 (tripartite motif containing 29)
- BTF3L4 (basic transcription factor 3 like 4)
- HNRNPA0 (heterogeneous nuclear ribonucleoprotein A0)
- FTSJ3 (FtsJ RNA 2'-O-methyltransferase 3)
- STRBP (spermatid perinuclear RNA binding protein)
- YBX1 (Y-box binding protein 1)
- NUCLEOLIN (nucleolin multifunctional protein)
- C1QBP (complement C1q binding protein)
- COL7A1 (collagen type VII alpha 1 chain)
- PES1 (pescadillo ribosomal biogenesis factor 1)
- KPNA1 (karyopherin subunit alpha 1)
- DDX19B (DEAD-box helicase 19B)
- HNRNPA2B1 (heterogeneous nuclear ribonucleoprotein A2/B1)
- EIF1AY (eukaryotic translation initiation factor 1A Y-linked)
- HMGN1 (high mobility group nucleosome binding domain 1)
- DDX56 (DEAD-box helicase 56)
- IPO7 (importin 7)
- UBAP2L (ubiquitin associated protein 2 like)
- SLC1A5 (solute carrier family 1 member 5)
- HMGN2 (high mobility group nucleosomal binding domain 2)
- CD9 (CD9 molecule)
- TIMM13 (translocase of inner mitochondrial membrane 13)
- DDX21 (DExD-box helicase 21)
- TAF15 (TATA-box binding protein associated factor 15)
- PKP3 (plakophilin 3)
- SLIRP (SRA stem-loop interacting RNA binding protein)
- DDX27 (DEAD-box helicase 27)
- NCBP1 (nuclear cap binding protein subunit 1)
- FERMT1 (FERM domain containing kindlin 1)
- PRDX6 (peroxiredoxin 6)
- MCM2 (minichromosome maintenance complex component 2)
- PUF60 (poly(U) binding splicing factor 60)
- FUBP3 (far upstream element binding protein 3)

Study: PMC8393456
